Organism: Homo sapiens
Source: Harmonizome dataset DrugBank Drug Targets
Set type: drug
Association: protein-drug associations by manual literature curation
Measurement: association by literature curation

Genes (18):
- GABRA1 (gamma-aminobutyric acid type A receptor subunit alpha1)
- GABRA2 (gamma-aminobutyric acid type A receptor subunit alpha2)
- GABRA3 (gamma-aminobutyric acid type A receptor subunit alpha3)
- GABRA4 (gamma-aminobutyric acid type A receptor subunit alpha4)
- GABRA5 (gamma-aminobutyric acid type A receptor subunit alpha5)
- GABRA6 (gamma-aminobutyric acid type A receptor subunit alpha6)
- GABRB1 (gamma-aminobutyric acid type A receptor subunit beta1)
- GABRB2 (gamma-aminobutyric acid type A receptor subunit beta2)
- GABRB3 (gamma-aminobutyric acid type A receptor subunit beta3)
- GABRD (gamma-aminobutyric acid type A receptor subunit delta)
- GABRE (gamma-aminobutyric acid type A receptor subunit epsilon)
- GABRG1 (gamma-aminobutyric acid type A receptor subunit gamma1)
- GABRG2 (gamma-aminobutyric acid type A receptor subunit gamma2)
- GABRG3 (gamma-aminobutyric acid type A receptor subunit gamma3)
- GABRP (gamma-aminobutyric acid type A receptor subunit pi)
- GABRQ (gamma-aminobutyric acid type A receptor subunit theta)
- TSPO (translocator protein)
- UGT2B15 (UDP glucuronosyltransferase family 2 member B15)

Gene set: Lorazepam
Link: http://www.drugbank.ca/drugs/DB00186
